Gene set: nicotinic acid BOSS
Species: Homo sapiens
Database: Enrichr library DSigDB
Set type: genes related to a drug: targets, kinase assay hits, perturbation signatures and literature links
Resource: http://tanlab.ucdenver.edu/DSigDB/DSigDBv1.0/

Genes (44):
ABCA1, ABCG1, ACE, ACKR5, APOB, ATP8A2, CBL, CD4, CETP, CHDH, CMA1, CYP1A2, CYP2C19, CYP2C9, CYP2D6, CYP3A4, CYREN, DDR2, HBB, HCAR3, HMGCL, HSD11B1, ICAM1, IL6, INS,
LPA, LPL, MMP9, MTR, NAMPT, NAPRT, NDUFA5, PGD, PLA2G7, PNPLA3, PTGS1, REEP5, RHO, SLC22A12, SLC5A8, SLC7A1, TNF, TNFAIP1, TPM3
